Organism: Mus musculus
Source: MSigDB 2026.2.Mm, Mammalian Phenotype Ontology

Members (6):
Rps6ka3, Csf1, Ibsp, Ccdc154, Alpl, Nfic

Gene list: MP_ABNORMAL_TOOTH_ROOT_DEVELOPMENT
aberrant or incomplete formation of the part of a tooth that is implanted in the gum; the root is normally located below the neck of the tooth, covered by cementum rather than enamel, and attached by the periodontal ligament to the alveolar bone
Exact source: MP:0011165
